# steatotic liver disease

Organism: Mus musculus
Source: Rat Genome Database disease ontology annotations
Evidence codes: EXP inferred from experiment; IAGP association of genotype and phenotype; IDA direct assay; IEP expression pattern; IMP mutant phenotype; ISO sequence orthology

A lipid storage disease characterized by the accumulation of large vacuoles of triglyceride fat in at least 5% of hepatocytes.

Genes annotated directly (222):
- Nox4 (NADPH oxidase 4): treatment, ISO PMID:30298849
- Mir34a: ISO from CTD PMID:23834033
- Mir542: ISO from CTD PMID:22363424
- Glp1r: ameliorates, ISO PMID:35618993
- Ins2: ISO PMID:18713300; ISO from CTD PMID:9048448
- Mir139: ISO from CTD PMID:22363424
- Mir148b: ISO from CTD PMID:22363424
- Ptma: ISO from CTD PMID:15885234
- Suox: ISO PMID:15144217
- Sod2: ISO from CTD PMID:10860543
- Mir17 (microRNA 17): ISO from CTD PMID:22363424
- Tlr4: ISO from CTD PMID:18641190 | treatment, IEP PMID:31509430
- Ripk3: ISO from CTD PMID:26769846
- Nr1h4: ISO from CTD PMID:29142166 | severity, IMP PMID:23104131 | treatment, IMP PMID:12971955
- Mir150: ISO from CTD PMID:22363424
- Ddit3: ISO from CTD PMID:27664470
- Pcyt1a: ISO from ClinVar PMID:25741868
- Slc12a2: ISO from ClinVar PMID:25741868
- Hhex: ISO from CTD PMID:24469900
- Scd1: EXP from CTD PMID:21661758
- Tmprss15: ISO from ClinVar PMID:11719902
- F2r: ISO from CTD PMID:20008134
- Srebf1: ISO from CTD PMID:24469900 | treatment, IEP PMID:27813192
- Cyp7b1 (cytochrome P450, family 7, subfamily b, polypeptide 1): ISO from CTD PMID:23391614
- Nlrp3: severity, ISO PMID:32282939
- Msh6: ISO from ClinVar PMID:23047549
- Mir22: IDA PMID:32195457 | severity, ISO PMID:32195457
- Nr1i2: ISO from CTD PMID:25182422
- Sec63: ISO from ClinVar PMID:25741868
- Hadhb: ISO from CTD PMID:17116638
- Pycard: severity, ISO PMID:32282939
- Cel: ISO from ClinVar PMID:25741868
- Phip: ISO from ClinVar PMID:28492532
- Col3a1: ISO from CTD PMID:15787813
- Il18: ISO PMID:19084941
- Nqo1: ISO PMID:17721935
- Bbs4 (Bardet-Biedl syndrome 4): ISO from ClinVar PMID:28492532
- Cycs: ISO from CTD PMID:10860543
- Acat1: treatment, IEP PMID:27813192
- Xbp1: ISO from CTD PMID:24097666
- Il13ra2: ISO PMID:18802068
- Mpv17: ISO from ClinVar PMID:23714749
- Il6: IAGP PMID:19205029; ISO PMID:19076162
- Cps1: ISO PMID:20347174
- Opa1: ISO from ClinVar PMID:12036970; ISO PMID:24663492
- Slc2a2: ISO from CTD PMID:12048068
- Mir384 (microRNA 384): ISO from CTD PMID:22363424
- Ppargc1a (peroxisome proliferative activated receptor, gamma, coactivator 1 alpha): IDA PMID:23174781; ISO PMID:22521344 | treatment, ISO PMID:23274094
- Ctsb (cathepsin B): ISO PMID:18452148
- Slc22a8: ISO from CTD PMID:25226513
- Atf4: ISO from CTD PMID:27664470
- Apoe: ISO from ClinVar PMID:25741868; ISO PMID:29459263; ISO from CTD PMID:32853627
- Atf6: treatment, IEP PMID:27813192
- Etfdh: ISO from ClinVar PMID:19758981
- Mettl3: ISO from CTD PMID:37236586
- mt-Tk: ISO from ClinVar PMID:12784281
- Angptl4: IDA PMID:15837923; ISO from CTD PMID:28842503
- Mfn2 (mitofusin 2): ISO PMID:24663492
- Sirt6: ISO from CTD PMID:28536482
- Insig1: ISO PMID:15096598 | severity, IMP PMID:15096598
- Mat1a: ISO from CTD PMID:12060674
- Has3: ISO from CTD PMID:27042213
- Alms1: ISO from ClinVar PMID:17594715
- Mir183 (microRNA 183): ISO from CTD PMID:22363424
- Mir10b: ISO from CTD PMID:22363424
- Nfkb1 (nuclear factor of kappa light polypeptide gene enhancer in B cells 1, p105): ISO PMID:21643627
- Acox1: treatment, ISO PMID:30298849
- Mir21a: ISO from CTD PMID:33733575
- Dscam: ISO from ClinVar PMID:28191889
- Tnf: ISO from CTD PMID:23348005
- Fgfr1: severity, ISO PMID:32195457
- Hadha: ISO PMID:7846063
- Sirt1: IAGP from MouseDO; IEP PMID:21540183; ISO from CTD PMID:21321189
- Cyp27b1: IEP PMID:31175967
- Shc1: ISO PMID:17596878
- H13: IMP PMID:27142248
- Foxa1: ISO from CTD PMID:24469900
- Map3k8: ameliorates, IMP PMID:26560698
- Ern1: treatment, IEP PMID:27813192
- Ggt1: disease progression, ISO PMID:19670414
- Ptgs2: ISO PMID:21643627
- Pten: IAGP from MouseDO; IMP PMID:15199412; ISO PMID:18166358; 1 more
- Apoa1: treatment, ISO PMID:30231880
- Mir219a-1: ISO from CTD PMID:22363424
- Pon1: ISO from CTD PMID:26945512
- Trmu: ISO from ClinVar PMID:19732863
- Gck: IDA PMID:22925001; ISO PMID:22925001
- Insig2: severity, IMP PMID:15096598
- Ift172: ISO from ClinVar PMID:25741868
- Mir706: EXP from CTD PMID:22363424
- Ccl5: IEP PMID:28011329; ISO PMID:28011329
- Lipc: ISO from ClinVar PMID:12777476
- Socs1: IMP PMID:15240880
- Ces1g: EXP from CTD PMID:24597639
- Ccl2: IMP PMID:22983634; ISO from CTD PMID:29684222
- Cyp19a1: ISO from CTD PMID:11929713
- Keap1: IMP PMID:22367278
- Mir449c: ISO from CTD PMID:22363424
- Eif2ak3: treatment, IEP PMID:27813192
- Mir410: ISO from CTD PMID:22363424
- Gpx1: ISO from CTD PMID:10860543 | treatment, ISO PMID:30298849
- Sirt7: ISO from CTD PMID:24210820
- Rela: ISO PMID:21643627
- Lepr: ISO from CTD PMID:25367288
- Cep290: ISO from ClinVar PMID:25741868
- Mir125a: IDA PMID:31988048
- P3h2: ISO from ClinVar PMID:24172257
- Insr: ISO PMID:22546076 | treatment, ISO PMID:25160038; ISO PMID:30642871
- Glis3: ISO from ClinVar PMID:28492532
- Myc: ISO from CTD PMID:24210820
- Hnf1a: ISO from ClinVar PMID:25741868
- Ptf1a: ISO from ClinVar PMID:28492532
- Akt1: ISO from CTD PMID:32045588 | treatment, ISO PMID:25160038
- Wfs1 (wolframin ER transmembrane glycoprotein): ISO from ClinVar PMID:23595122
- Hspa5: ISO PMID:23647685 | treatment, IEP PMID:27813192
- Mttp: ISO from ClinVar; ISO PMID:16697730; ISO from CTD PMID:17303181
- Fabp1: IAGP PMID:17058218
- Mks1: ISO from ClinVar PMID:28492532
- Alpl: ISO PMID:16197789
- Nus1: ISO from CTD PMID:33812996
- Cebpb (CCAAT/enhancer binding protein beta): ISO from CTD PMID:24469900
- Pex5: IMP PMID:21756965
- Slc13a5: ISO from CTD PMID:26303333
- Cpe: ISO PMID:24716593
- Serpina6: ISO from CTD PMID:25226513
- Mc4r: IAGP from MouseDO; ISO from ClinVar PMID:14633862
- Hfe: ISO PMID:11473047
- Adipoq (adiponectin, C1Q and collagen domain containing): ISO PMID:16115302; ISO PMID:17006986; ISO PMID:20714777
- Cd36: IEP PMID:19788606
- Mapk8: IMP PMID:21540183
- Nr0b2: ISO from CTD PMID:27664470
- Sod1: ISO from CTD PMID:27349771
- Acacb: ISO PMID:16485039
- Wrn: ISO from ClinVar PMID:16673358
- Umod: ISO from ClinVar PMID:25741868
- Slco1a4: ISO PMID:16139386
- Dysf: ISO from ClinVar PMID:14678801
- Nrep: ISO from CTD PMID:25226513
- Socs3: IMP PMID:15240880
- Foxa2: ISO from ClinVar PMID:25741868
- Lep: IAGP from MouseDO; ISO from CTD PMID:12661780 | severity, IEP PMID:28281237
- Cat: ISO from CTD PMID:10860543; ISO PMID:21452373
- Htr2b: ISO PMID:33081272
- Apob: ISO from CTD PMID:12048068; ISO PMID:17203948; ISO from ClinVar PMID:22923420
- Cd163 (CD163 antigen): ISO PMID:26339412
- Nfe2l2: IMP PMID:22367278; ISO from CTD PMID:28555106
- Txn1: ISO PMID:18578693
- Neil1: ISO from CTD PMID:16446448
- Prkaa1: IDA PMID:19162361
- Tlr2: treatment, IEP PMID:31509430
- Atp7b: ISO from ClinVar PMID:10051024; ISO from CTD PMID:17303181
- Nr1d1: ISO from CTD PMID:27664470
- Mir503 (microRNA 503): ISO from CTD PMID:22363424
- Mir224: IEP PMID:25386083
- Lmna: ISO from ClinVar PMID:17377071
- Pomc: ISO from ClinVar; ISO from CTD PMID:167377
- Cyp2e1: ISO PMID:14606109; ISO from CTD PMID:18952117; ISO PMID:19404342
- Ucp2: ISO from CTD PMID:10860543; ISO PMID:21114362
- Mir154: ISO from CTD PMID:22363424
- Fis1: ISO PMID:24663492
- Atp5if1: ISO from CTD PMID:25226513
- Plin2: IDA PMID:17484887; ISO from CTD PMID:16439473
- Prmt7: ISO from ClinVar PMID:25741868
- Mir463: EXP from CTD PMID:22363424
- Ppard: ISO from CTD PMID:23851158
- Adipor2: treatment, ISO PMID:19076162; ISO PMID:30225267
- Prkcd: ISO PMID:17596878
- Fgf21: ISO from CTD PMID:24184811 | severity, ISO PMID:32195457
- Epas1: IMP PMID:14608355
- Htr2a: ISO PMID:33081272
- Mir320: ISO from CTD PMID:30125006
- Lig4 (ligase IV, DNA, ATP-dependent): ISO from ClinVar PMID:11779494
- Serpine1: ISO from CTD PMID:18641190
- F2: ISO from CTD PMID:20008134
- Adrb2: ISO PMID:11718682
- Trf: ISO from CTD PMID:20008134
- Slc27a4: ISO PMID:16248953
- Nr3c2: treatment, ISO PMID:30298849
- Acaca: ISO PMID:16485039
- Polg: ISO from ClinVar PMID:11431686
- Rlim: ISO from ClinVar PMID:25741868
- Psma5: ISO from CTD PMID:25226513
- Ppara (peroxisome proliferator activated receptor alpha): IDA PMID:21929649; IEP PMID:16393287; ISO from CTD PMID:19124612
- Cxcl15: ISO from CTD PMID:23348005
- Asxl2: ISO from ClinVar PMID:27693232
- G6pc1: ISO PMID:29534506
- Pnpla3: ISO PMID:21319195; ISO from ClinVar PMID:21381068; ISO PMID:25284145; 2 more | severity, ISO PMID:23564580
- Kcnj11: ISO from ClinVar PMID:15562009
- Gnb1: ISO from ClinVar PMID:28087732
- Abca1: ISO from ClinVar PMID:10431237; ISO PMID:15995177 | treatment, IEP PMID:26362727; IEP PMID:30130150
- Gulo: EXP from CTD PMID:25226513
- Birc3: ISO from CTD PMID:21664615
- Jak2 (Janus kinase 2): IMP PMID:22275361
- Il10: ISO PMID:18267346
- Gpd1l: ISO from CTD PMID:25226513
- Mthfr: ISO PMID:15834927
- Gpt: ISO from CTD PMID:19481104; ISO PMID:30185098
- Cyp1b1: ISO from CTD PMID:27036855
- Gpx4: ISO from CTD PMID:26042203
- Pogz: ISO from ClinVar PMID:25741868
- Dhrs7: ISO from CTD PMID:25226513
- Aldob: ISO from ClinVar PMID:15880727
- Cxcl10: ISO PMID:25048951
- Cndp2: ISO from CTD PMID:25226513
- Gpt2: IEP PMID:15122758
- Il1b: ISO PMID:17436085; ISO PMID:24716593
- Sts: ISO from CTD PMID:24497646
- Stat4: IDA PMID:16799967
- Pparg: ISO PMID:15112352; ISO from ClinVar PMID:21479595 | treatment, ISO PMID:30298849
- Vdr: IMP PMID:30905785; ISO PMID:30905785
- Nr1h3 (nuclear receptor subfamily 1, group H, member 3): ISO from CTD PMID:23651738
- Ldlr: IAGP from MouseDO; ISO from CTD PMID:25554529; ISO PMID:29459263
- Abcc3: ISO PMID:17640958
- Mir134: ISO from CTD PMID:22363424
- Akp3: IMP PMID:17332477
- Abcc2: ISO PMID:16139386
- Met: ISO from CTD PMID:32045588
- Ifna2: ISO from CTD PMID:31299271
- Dgat2: treatment, ISO PMID:17526931
- Otc: ISO PMID:18823438
- Myo18b: ISO from ClinVar PMID:25741868
- Creb1: IMP PMID:14614508

Genes annotated directly: IAGP from MouseDO (5):
- Ikbkg (inhibitor of kappaB kinase gamma)
- Lrp6 (low density lipoprotein receptor-related protein 6)
- Adk (adenosine kinase)
- Lgals3 (lectin, galactose binding, soluble 3)
- Plau (plasminogen activator, urokinase)

Genes annotated directly: ISO from ClinVar (8):
- Lpl (lipoprotein lipase)
- Gpd1 (glycerol-3-phosphate dehydrogenase 1 (soluble))
- Kmt2b (lysine (K)-specific methyltransferase 2B)
- Gpihbp1 (GPI-anchored HDL-binding protein 1)
- Sim1 (single-minded family bHLH transcription factor 1)
- Eif2s3x (eukaryotic translation initiation factor 2, subunit 3, structural gene X-linked)
- Hsd17b13 (hydroxysteroid (17-beta) dehydrogenase 13)
- Gnas (GNAS complex locus)

Shown not to apply (1):
- Hfe : no association, ISO PMID:12105842

Further genes annotated to more specific terms (185):
Abcb1a, Abcb1b, Abcb4, Abcg5, Abcg8, Acadm, Acadvl, Ace, Acer3, Aco1, Acta2, Actb, Adamts13, Adh4, Adra2a, Adrb3, Ahcy, Ahr, Alb, Aldh1a1, Aldh1b1, Aldh1l2, Aldh2, Aldh4a1, Alox15,
Amfr, Apoh, Ar, Arrb2, Atg12, Atg5, Atg7, Atp5f1a, Atp5f1b, Azgp1, B3gat1, Becn1, Bhmt, Bnip3l, C1qc, C3, Ca3, Ccr2, Ccr5, Cd14, Cd68, Chit1, Cldn1, Cobll1, Col1a1,
Cpt1a, Crp, Csf2, Cxcl1, Cyp17a1, Cyp1a2, Cyp27a1, Cyp7a1, Dnmt1, Ech1, Eif2ak1, Esr1, Ezh2, Fas, Fasn, Fkbp5, Flna, Folr2, Foxo1, Fto, G6pdx, Gnmt, Gpam, Gpbar1, Gsr,
Gstk1, Gstm1, Gstp1, Gstt1, Hamp, Hmgcr, Hp, Icam1, Ide, Idh2, Ifi30, Ifng, Igf1, Igf1r, Igfbp7, Iigp1c, Il13, Il1a, Il1rn, Il3, Il4, Irf5, Irs1, Irs2, Kif12,
Klb, Klf5, Krt18, Lama1, Lbp, Lif, Mcl1, Mir122, Mir155, Mir200b, Mir20a, Mir221, Mir222, Mir223, Mlxipl, Mlycd, Mmp13, Mmp1b, Mmp9, Mrtfa, Myd88, Nampt, Ngf, Nlrc5, Nos2,
Nr5a2, Nts, Nwd1, Ocln, Pck1, Pdgfrb, Pdk4, Pemt, Pgrmc1, Phyh, Pink1, Pklr, Pla2g7, Pon2, Ppargc1b, Ppdpf, Prdx3, Prf1, Prkaca, Prkca, Prkce, Prkn, Rag2, Rarres2, Rcan2,
Rdx, Ren1, Retn, Samm50, Scarb1, Serpinb2, Serpinf1, Sidt2, Sirt2, Sirt3, Sirt4, Slc22a4, Slc22a5, Smad4, Srebf2, Stat3, Stc2, Tead1, Tff3, Tfrc, Tg, Tgfb1, Timp1, Tjp1, Tlr9,
Tm6sf2, Tnfaip3, Tnfrsf1b, Trib1, Trib3, Txnip, Ubd, Ulk1, Vldlr, Vwf

Identifier: DOID:9452
Synonyms: fatty change of liver; fatty liver; fatty liver disease; hepatic lipidosis; hepatic steatosis; hepatosteatosis
Parent terms: is a liver disease; is a lipid storage disease
Child terms with annotated genes: metabolic dysfunction and alcohol associated liver disease (57); metabolic dysfunction-associated steatotic liver disease (251); Reye syndrome (2); Congenital Visceral Steatosis (1)
